Organism: Homo sapiens
Source: miEAA, GO Annotations indirect mature

microRNAs (20):
- hsa-miR-140-3p
- hsa-miR-197-3p
- hsa-miR-206
- hsa-miR-2116-5p
- hsa-miR-22-5p
- hsa-miR-3692-3p
- hsa-miR-377-3p
- hsa-miR-378a-3p
- hsa-miR-378j
- hsa-miR-4273
- hsa-miR-4308
- hsa-miR-4445-5p
- hsa-miR-4677-5p
- hsa-miR-4690-3p
- hsa-miR-5685
- hsa-miR-6739-3p
- hsa-miR-6779-3p
- hsa-miR-6839-5p
- hsa-miR-6875-3p
- hsa-miR-7156-5p

microRNA set: myeloid cell homeostasis (GO:0002262)
